DYNC2LI1
Homo sapiens, miEAA, miRTarBase mature

microRNAs (19):
hsa-miR-144-3p, hsa-miR-3064-3p, hsa-miR-27a-3p, hsa-miR-23c, hsa-miR-6754-3p, hsa-miR-216a-3p, hsa-miR-128-3p, hsa-miR-3681-3p, hsa-miR-1279, hsa-miR-6837-3p, hsa-miR-27b-3p, hsa-miR-412-3p, hsa-miR-23b-3p, hsa-miR-26b-5p, hsa-miR-130a-5p, hsa-miR-513a-5p, hsa-miR-23a-3p, hsa-miR-4760-3p, hsa-miR-4715-3p
